GO term: methotrexate transport
Species: Macaca mulatta
Database: Gene Ontology annotations
Description: The directed movement of methotrexate, 4-amino-10-methylformic acid, into, out of or within a cell, or between cells, by means of some agent such as a transporter or pore. Methotrexate is a folic acid analogue and a potent competitive inhibitor of dihydrofolate reductase.
Identifier: GO:0051958
Parent terms: is a dicarboxylic acid transport; is a nitrogen compound transport
Aspect: biological process
Evidence codes: IEA electronic annotation

Genes annotated directly (1):
- SLC19A1 (solute carrier family 19 member 1): involved in, IEA
